Organism: Homo sapiens
Source: Enrichr library PFOCR Pathways 2023
Set type: genes read from a pathway figure of a published paper
Resource: https://pfocr.wikipathways.org/

Genes (14):
- NEDD9 (neural precursor cell expressed, developmentally down-regulated 9)
- AKAP12 (A-kinase anchoring protein 12)
- ARHGEF2 (Rho/Rac guanine nucleotide exchange factor 2)
- THBS1 (thrombospondin 1)
- PLA2G6 (phospholipase A2 group VI)
- ITPKB (inositol-trisphosphate 3-kinase B)
- FOXO1 (forkhead box O1)
- SMAD7 (SMAD family member 7)
- RPL13-PS6
- NFKBIZ (NFKB inhibitor zeta)
- RPL13 (ribosomal protein L13)
- SIX2 (SIX homeobox 2)
- CNNM4 (cyclin and CBS domain divalent metal cation transport mediator 4)
- SERPING1 (serpin family G member 1)

Gene list: PMC6267225 F2
Study: PMC6267225
